# Merkel cell carcinoma

Organism: Homo sapiens
Source: Rat Genome Database disease ontology annotations
Evidence codes: EXP inferred from experiment; IEP expression pattern

A skin carcinoma that is characterized by the presence of a trabecular glandular architectural pattern.

Genes annotated directly (4):
- CD68 (CD68 molecule): IEP PMID:22050913
- MYC (MYC proto-oncogene, bHLH transcription factor): EXP from CTD PMID:25277525
- SPA17 (sperm autoantigenic protein 17): IEP PMID:31218705
- FGFR3 (fibroblast growth factor receptor 3): IEP PMID:28359267

Identifier: DOID:3965
Synonyms: Merkel cell cancer; Merkel cell tumor; Merkle tumors; trabecular adenocarcinoma; trabecular carcinoma
Parent terms: is a neuroendocrine carcinoma; is a skin carcinoma; is a Polyomavirus Infections; is a Tumor Virus Infections
